Organism: Drosophila melanogaster
Source: Gene Ontology annotations
Aspect: biological process
Evidence codes: IBA biological aspect of ancestor; IEA electronic annotation; IMP mutant phenotype; ISS sequence or structural similarity

Genes annotated directly (5):
- Saysd1 (SAYSVFN motif domain containing 1): involved in, IMP PMID:36848233; IBA
- ClpP (Caseinolytic protease proteolytic subunit): involved in, IBA
- Der-1 (Derlin-1): involved in, ISS
- Lon (Lon protease): involved in, IEA; IBA
- STUB1 (STIP1 homology and U-box containing protein 1): involved in, IBA

Further genes annotated to more specific terms (5):
- YME1L (YME1 like ATPase)
- ClpX (Caseinolytic protease chaperone subunit)
- CG8520 (uncharacterized protein)
- CG5199 (uncharacterized protein)
- poe (purity of essence)

GO term: protein quality control for misfolded or incompletely synthesized proteins
The chemical reactions and pathways resulting in the breakdown of misfolded or attenuated proteins.
Identifier: GO:0006515
Synonyms: degradation of misfolded or incompletely synthesized proteins; misfolded or incompletely synthesized protein breakdown; misfolded or incompletely synthesized protein catabolic process; misfolded or incompletely synthesized protein catabolism; misfolded or incompletely synthesized protein degradation; protein quality control (PQC)
Parent terms: is a protein catabolic process
Child terms with annotated genes: nuclear protein quality control by the ubiquitin-proteasome system (1); cytoplasm protein quality control (1); mitochondrial protein quality control (5)
